# regulation of protein localization (GO:0032880)

Organism: Danio rerio
Source: FishEnrichr library GO Biological Process GeneRIF Predicted zscore
Set type: genes predicted for the term from their co-expression with genes already linked to it

Genes (50):
tbx16l csnk1db sim1a rhol appa spon1b LOC100149700 npas4a prnpa pdha1b ndr2 smad3a rho nrl cacna1ab scube1 abrab hsp70.3 camk1gb rbp3 hs3st3l atp6v1h pde6c guca1ab.1 opn1lw1
kiss1ra gatd3l pcdh15a per2 ndrg1b six7 igf1rb inhbb twsg1a gja10b elovl4b neurod1 zdhhc16a celf2 atp6v0cb chrna6 gnb5b hsp90aa1.2 tgfb1a reep6 ldb2a cnr1 gcgrb mul2 asic1a
